Organism: Homo sapiens
Source: Enrichr library PFOCR Pathways 2023
Set type: genes read from a pathway figure of a published paper
Resource: https://pfocr.wikipathways.org/

Genes (14):
MAP3K1, SOS1, HRAS, PIK3CD, KRAS, BRAF, GRB2, NTRK1, PIK3CA, MAP2K1, ALK, ARAF, IRS1, NRAS

Gene list: PMC5112586 F1
Study: PMC5112586
